Gene set: digestive tract mesoderm development (GO:0007502)
Species: Danio rerio
Database: FishEnrichr library GO Biological Process GeneRIF Predicted zscore
Set type: genes predicted for the term from their co-expression with genes already linked to it

Genes (89):
ackr3b, adgra2, ajuba, akt2, alcamb, amotl2a, arf1, bmp2a, boc, cad, cdh2, cdh5, cdon, cdx4, cemip2, cers2b, col18a1a, col4a6, creb3l2, cyp2aa9, dld, dlx3b, dlx5a, dusp6, efnb2b,
ephb4a, ephb4b, fbn3, fgf3, foxc1a, frem1b, fzd2, fzd7a, gata5, gata6, gli1, gli2a, gli2b, gpc4, greb1, her8a, hes1, hmcn2, hoxb1a, hoxd4a, igf2bp1, inppl1a, ism1, jam3b, kdm6ba,
krt8, lama1, lamb1a, meis1b, meis3, meox1, mmp15b, mttp, myf5, myh10, net1, nkx2.7, nog1, notch1b, notch3, paics, pes1, plod1a, rbm24a, rock2a, sec31a, selenon, serpinh1b, slc16a1b, smo,
sox21a, tbx20, tgfb3, tpm4a, unc45b, vangl2, vclb, vgll4b, wls, wnt3a, wnt5b, wwtr1, yap1, ybx1
